Organism: Homo sapiens
Source: ChEA3 tissue library, innate immunity
Content: genes co-expressed with the factor in samples of this tissue

Co-expressed genes (299):
TNFSF14 CFAP58 YBX1P8 DOCK5 CMTM1 SSC5D MTND6P4 STAC2 TRBVB KCTD13 SLC12A6 ARAP3 LRTM2 SPDYE16 FCF1P7 ITGA6 DUXAP9 SLC17A7 RP11-622J9.1 RP3-378P9.2 OR2AG1 MLXIPL CLCA4 MTND2P28 SPATA31C2
UBE2V1 RP11-123K3.4 AC139712.2 SERTAD2 MTATP6P1 RAC2 LRRC28 MTND6P9 HIVEP3 HOXA1 TUBB4BP2 ERG OR2D3 SPDYE6 TUT7 RP11-182E14.1 RP11-321E2.9 MTND1P6 DUSP7 CASS4 NDUFA5P10 PRAME KNOP1P5 GFOD1 NMS
TMPRSS11CP OR9N1P RP11-137L10.5 OR4A16 OTUD7B AL365181.1 SRCAP GFY RFLNB CLCA3P CSH1 TCF7L2 RP11-328P23.2 ISX RP11-583F24.6 OR6C72P RP11-403D15.1 RNPC3 EVI2B RNF225 MT-ND1 DCSTAMP EGR2 FRG2HP RP11-241I20.1
TRERF1 RP11-622O11.5 AC021106.1 FRY SELENON ALOX5AP KCNH4 TRIB1 TAFA3 GABRA4 VWA8 STK38L TAOK3 PIK3C3 MT-CYB ASAP1 RP11-410L14.1 POLR2J3 RASAL2 SMPD4P2 SLC25A1P3 FAM169BP RP11-144O23.22 IGSF10 SPCS2P3
SNHG28 BRPF1 TGFB1 SP1 CD55 MT-ND4 RP1-272E8.2 OGG1 CTSW CDC42EP3 ADAM17 CMC1 ERF MZF1 SLC25A40 LL22NC03-80A10.6 KRT78 ZNF384 TTLL3 FOSL1P1 C3P1 RP11-206F17.2 MT-ATP6 CH17-124M20.1 RTL3
CREB3L2 PPY2P ATP9B CTC-471F3.5 SHC4 FCRLB ERCC1 RP11-255B23.1 UBALD1 CRABP2 OCSTAMP GJB6 RASGRF1 AP000295.9 FDX1P2 MED12 DDA1 HMGA1 ACP3 PER2 MPZ CHST11 RBPMS2 KMT2D OR7E94P
RP11-790I12.6 APOC4-APOC2 RP11-299H22.3 MTND5P23 HNRNPA1P68 USP53 TRIM33 EP400 TIPE3 MPL FOXO6 EIF2A DGKH NUDT4 GPR32 NYX SYNJ2 MT-ND2 ZNF519P1 ATP5MK SYP PPARD PSG3 NTSR1 DCTN6
FAM157A DOT1L LOXHD1 EP300 CARD8 HSD3BP5 ATP11A ATP8A2P2 SLC12A8 MT-CO2 RP11-486B10.4 HHLA2 PHLDA1 RTN4RL2 AREG TMEM43 RAD23A GSK3A MT-ND3 OR4H12P PPP1R10 DOK3 SRP72 DLX3 MYH14
SPEN SRRM5 DUSP6 FAM204CP ZNF697 GLTPP1 CBLIF FGFRL1 SLC9A1 PPP1R14BP5 PRAM1 SLC5A4P1 RP11-206L10.2 C22orf42 SZRD1 MCTP2 OLIG2 POM121 KRTAP4-12 HMX3 OTUD4 LONRF2 MT-ND6 PTP4A3 KLF3P1
CTD-2336H13.1 CDKN2A CCNK XKRX ZDHHC3 MGST1 SLC30A3 USP2 MAP7 IGFN1 ANKRD36B MBD1 RP1-144F13.4 AHCYL1 ERICH4 KCNC3 WDR26 KRT3 CIC RP11-33O4.2 BRD4 ITPRIP ATP1B1P1 TNFSF15 LDLRAP1
TRIM66 RP11-511I11.1 AC006116.13 TBKBP1 MCEMP1 AC004074.4 ACSL4 SYVN1 TLN1 CDK15 TEKTL1 SH3BGRL3 HSD3BP4 CKS1BP3 PTPN12 COL11A2 PDP2 PPAN-P2RY11 CALCOCO1 MEF2D LRTM3 MICAL2 PPARGC1B PTMAP1 RP11-760D2.10
MEOX2 RP11-274B21.2 RP11-925D8.3 MTCYBP23 RP11-677N16.1 RP11-28O3.1 PMS2P10 RAB11FIP1P1 SLCO4C1 PTPRE AL589743.1 SPOCD1 RAD23BP3 AL590762.7 RP11-536C10.11 PTPN7 CICP16 JARID2 E2F4 DEFB132 PDLIM7 GATAD2A DYNLRB1 PRR12

Transcription factor: ZNF804A (zinc finger protein 804A)
